Cell type: Terminal effector T cells, Muscle
Species: Homo sapiens
Database: singleCellBase
Papers: Clonally Expanded T Cells Reveal Immunogenicity of Rhabdoid Tumors
Tissue: Muscle

Markers, PMID 31708437 (1):
- TBX21 (T-box transcription factor 21)
